epithelium of pelvic urethra
Mus musculus, Alliance of Genome Resources curated wild-type expression

Identifier: EMAPA:30905
Parent terms: part of pelvic urethra
Child terms with annotated genes: basal cell layer of pelvic urethra (62); intermediate cell layer of pelvic urethra (59); superficial cell layer of pelvic urethra (43)
Aspect: anatomical structure

Genes expressed here (25):
- Aicda (activation-induced cytidine deaminase): (TS22, RNA in situ) PMID:23920106
- Apobec2 (apolipoprotein B mRNA editing enzyme, catalytic polypeptide 2): (TS22, RNA in situ) PMID:23920106
- Apobec3 (apolipoprotein B mRNA editing enzyme, catalytic polypeptide 3): (TS22, RNA in situ) PMID:23920106
- Axin2 (axin 2): (TS22, RNA in situ)
- Cdh1 (cadherin 1): (TS21, immunohistochemistry) PMID:25968320
- Chd2 (chromodomain helicase DNA binding protein 2): (TS22, RNA in situ) PMID:23920106
- Ctnnb1 (catenin beta 1): (TS21, immunohistochemistry) PMID:25968320
- Dnmt1 (DNA methyltransferase 1): (TS22, RNA in situ); (TS22, RNA in situ) PMID:23920106
- Dnmt3a (DNA methyltransferase 3A): (TS22, RNA in situ); (TS22, RNA in situ) PMID:23920106
- Dnmt3b (DNA methyltransferase 3B): (TS22, RNA in situ) PMID:23920106; (TS22, RNA in situ)
- Etv4 (ets variant 4): (TS22, RNA in situ)
- Kdm1a (lysine (K)-specific demethylase 1A): (TS22, RNA in situ)
- Krt5 (keratin 5): (TS22, immunohistochemistry) PMID:25968320; (TS21, immunohistochemistry) PMID:25968320
- Mbd2 (methyl-CpG binding domain protein 2): (TS22, RNA in situ) PMID:23920106; (TS22, RNA in situ)
- Mbd4 (methyl-CpG binding domain protein 4): (TS22, RNA in situ) PMID:23920106
- Mlh1 (mutL homolog 1): (TS22, RNA in situ) PMID:23920106
- Msh2 (mutS homolog 2): (TS22, RNA in situ) PMID:23920106
- Pms2 (PMS1 homolog2, mismatch repair system component): (TS22, RNA in situ) PMID:23920106
- Smug1 (single-strand selective monofunctional uracil DNA glycosylase): (TS22, RNA in situ) PMID:23920106
- Tdg (thymine DNA glycosylase): (TS22, RNA in situ) PMID:23920106
- Tet1 (tet methylcytosine dioxygenase 1): (TS22, RNA in situ) PMID:23920106
- Tet2 (tet methylcytosine dioxygenase 2): (TS22, RNA in situ) PMID:23920106
- Tet3 (tet methylcytosine dioxygenase 3): (TS22, RNA in situ) PMID:23920106
- Trp63 (transformation related protein 63): (TS22, immunohistochemistry) PMID:25968320; (TS21, immunohistochemistry) PMID:25968320
- Ung (uracil DNA glycosylase): (TS22, RNA in situ) PMID:23920106

Further genes annotated to more specific terms (55):
- Amhr2 (anti-Mullerian hormone type 2 receptor)
- Apobec1 (apolipoprotein B mRNA editing enzyme, catalytic polypeptide 1)
- Baz2a (bromodomain adjacent to zinc finger domain, 2A)
- Bmi1 (Bmi1 proto-oncogene, polycomb ring finger)
- Bmp2 (bone morphogenetic protein 2)
- Cd24a (CD24a antigen)
- Cd44 (CD44 antigen)
- Eaf2 (ELL associated factor 2)
- Esrrg (estrogen-related receptor gamma)
- Fgf9 (fibroblast growth factor 9)
- Fzd7 (frizzled class receptor 7)
- Gata2 (GATA binding protein 2)
- Grhl2 (grainyhead like transcription factor 2)
- Ilf3 (interleukin enhancer binding factor 3)
- Itga3 (integrin alpha 3)
- Itga6 (integrin alpha 6)
- Jag1 (jagged 1)
- Kit (Kit proto-oncogene receptor tyrosine kinase)
- Kremen1 (kringle containing transmembrane protein 1)
- Krt14 (keratin 14)
- Krt20 (keratin 20)
- Krt7 (keratin 7)
- Lef1 (lymphoid enhancer binding factor 1)
- Lrp5 (low density lipoprotein receptor-related protein 5)
- Lrp6 (low density lipoprotein receptor-related protein 6)
- Mif (macrophage migration inhibitory factor (glycosylation-inhibiting factor))
- Nkx3-1 (NK3 homeobox 1)
- Pelo (pelota mRNA surveillance and ribosome rescue factor)
- Ptk2 (PTK2 protein tyrosine kinase 2)
- Rac1 (Rac family small GTPase 1)
- Rgs5 (regulator of G-protein signaling 5)
- Rnf187 (ring finger protein 187)
- Ror2 (receptor tyrosine kinase-like orphan receptor 2)
- Rspo1 (R-spondin 1)
- Sema3c (sema domain, immunoglobulin domain (Ig), short basic domain, secreted, (semaphorin) 3C)
- Snai2 (snail family zinc finger 2)
- Snai3 (snail family zinc finger 3)
- Sprr1a (small proline-rich protein 1A)
- Srd5a2 (steroid 5 alpha-reductase 2)
- Tmprss2 (transmembrane protease, serine 2)
- Twist1 (twist basic helix-loop-helix transcription factor 1)
- Upk1b (uroplakin 1B)
- Upk3a (uroplakin 3A)
- Wdr77 (WD repeat domain 77)
- Wif1 (Wnt inhibitory factor 1)
- Wnt10a (WNT family member 10A)
- Wnt10b (WNT family member 10B)
- Wnt16 (WNT family member 16)
- Wnt2 (WNT family member 2)
- Wnt2b (wingless-type MMTV integration siteWNT)
- Wnt3a (WNT family member 3A)
- Wnt4 (WNT family member 4)
- Wnt5a (WNT family member 5A)
- Wnt6 (WNT family member 6)
- Wnt7b (WNT family member 7B)
